positive regulation of organelle assembly
Xenopus laevis, Gene Ontology annotations

Any process that activates or increases the frequency, rate or extent of organelle assembly.

Identifier: GO:1902117
Synonyms: up regulation of organelle assembly; up-regulation of organelle assembly; upregulation of organelle assembly
Parent terms: is a positive regulation of organelle organization; is a positive regulation of cellular component biogenesis; is a regulation of organelle assembly
Regulates: positively regulates organelle assembly
Child terms with annotated genes: positive regulation of cytoplasmic mRNA processing body assembly (2); positive regulation of cilium assembly (2); positive regulation of centriole replication (1); positive regulation of autophagosome assembly (2)
Aspect: biological process
Evidence codes: IEA electronic annotation

Genes annotated directly (1):
- cep120.L (centrosomal protein 120kDa L homeolog): acts upstream of or within, IEA

Further genes annotated to more specific terms (7):
- pan3.L (poly(A) specific ribonuclease subunit PAN3 L homeolog)
- pan3.S (poly(A) specific ribonuclease subunit PAN3 S homeolog)
- plk4.L (polo like kinase 4 L homeolog)
- rabl3.S (RAB, member of RAS oncogene family-like 3 S homeolog)
- wdr45.S (WD repeat domain 45 S homeolog)
- wipi1.S (WD repeat domain, phosphoinositide interacting 1 S homeolog)
- zmynd10.L (zinc finger MYND-type containing 10 L homeolog)
